# oxytocin receptor activity

Organism: Gallus gallus
Source: Gene Ontology annotations
Aspect: molecular function
Evidence codes: IBA biological aspect of ancestor; IEA electronic annotation

Combining with oxytocin to initiate a change in cell activity.

Genes annotated directly (1):
- OXTR (oxytocin receptor): enables, IEA; IBA

Identifier: GO:0004990
Parent terms: is a G protein-coupled peptide receptor activity
